Organism: Sus scrofa
Source: Gene Ontology annotations
Aspect: biological process
Evidence codes: IEA electronic annotation

Genes annotated directly (2):
- GOLGA2 (golgin A2): involved in, IEA
- INSC (INSC spindle orientation adaptor protein): involved in, IEA

Further genes annotated to more specific terms (6):
ARHGEF2, ING2, RGS14, SOX5, STRA8, TEAD3

GO term: asymmetric cell division
The asymmetric division of cells to produce two daughter cells with different developmental potentials. It is of fundamental significance for the generation of cell diversity.
Identifier: GO:0008356
Synonyms: asymmetrical cell division
Parent terms: is a cell division
Child terms with annotated genes: zygote asymmetric cell division (1); asymmetric neuroblast division (3); asymmetric stem cell division (2)
